Organism: Dictyostelium discoideum
Source: Gene Ontology annotations
Aspect: molecular function
Evidence codes: IBA biological aspect of ancestor; IPI physical interaction

Genes annotated directly (5):
- DDB_G0271086 (hypothetical protein): enables, IPI with gpaB PMID:27044073; IPI with gpaD PMID:27044073; IPI with gpaE PMID:27044073; IPI with gpaI PMID:27044073
- DDB_G0271334 (C2 calcium/lipid-binding region-containing protein): enables, IBA
- DDB_G0275505 (hypothetical protein): enables, IBA
- DDB_G0287875 (ras association domain-containing protein): enables, IPI with rasG PMID:23135995
- DDB_G0292742 (C2 calcium/lipid-binding region-containing protein): enables, IBA

Further genes annotated to more specific terms (71):
- DDB_G0271844 (Phox domain-containing protein)
- DDB_G0280955 (RabGAP/TBC domain-containing protein)
- forD (actin binding protein)
- erkB (ERK subfamily protein kinase)
- pakC (PAKA subfamily protein kinase)
- rgaA (IQGAP-related protein)
- cnrF (EF-hand domain-containing protein)
- ipo4 (importin 4)
- pkbA (AKT family protein kinase)
- DDB_G0269860 (hypothetical protein)
- lis1 (WD40 repeat-containing protein)
- gnrA (gelsolin-related protein)
- xpot (armadillo-like helical domain-containing protein)
- elmoE (engulfment and cell motility ELM family protein)
- gefL (Ras guanine nucleotide exchange factor)
- nutf2 (nuclear transport factor 2)
- docA (DOCK family protein)
- psrA (protein phosphatase 2A regulatory subunit)
- DDB_G0283745 (armadillo-like helical domain-containing protein)
- ranbp1 (Ran binding protein 1 domain-containing protein)
- rabggta (Rab geranylgeranyltransferase alpha subunit)
- DDB_G0285871 (Mog1 family protein)
- DDB_G0285073 (vacuolar sorting protein 9 domain-containing protein)
- wasA (Wiscott-Aldrich syndrome protein)
- pakB (PAKA subfamily protein kinase)
- forF (actin binding protein)
- DDB_G0288977 (IQGAP-related protein)
- ipo13B (importin 13)
- rapA
- rabggtb (Rab geranylgeranyltransferase beta subunit)
- tnpo (hypothetical protein)
- gefV (RasGEF domain-containing protein)
- rdiA (hypothetical protein)
- forB (actin binding protein)
- abpC (actin binding protein)
- fam45 (FAM45 family protein)
- p2xA (P2X receptor)
- DDB_G0285563 (hypothetical protein)
- DDB_G0291838 (hypothetical protein)
- pikC (phosphatidylinositol-4,5-diphosphate 3-kinase)
- DDB_G0289495 (vacuolar sorting protein 9 domain-containing protein)
- DDB_G0279693 (hypothetical protein)
- yipf1 (Yip1 domain-containing protein)
- docC (DOCK family protein)
- gapA (IQGAP-related protein)
- pikA (phosphatidylinositol-4,5-diphosphate 3-kinase)
- DDB_G0291115 (RasGTPase-activating protein)
- forA (actin binding protein)
- forE (actin binding protein)
- xpo1 (chromosome region maintenance protein 1)
- fam49 (FAM49 family protein)
- xpo5 (armadillo-like helical domain-containing protein)
- DDB_G0280165 (vacuolar sorting protein 9 domain-containing protein)
- docD (DOCK family protein)
- pikF (phosphatidylinositol 3-kinase)
- phg2 (ARK family protein kinase)
- cnrP (importin 9)
- darA (armadillo-like helical domain-containing protein)
- DDB_G0271088 (hypothetical protein)
- exoc6 (exocyst complex subunit 6)
- docB (DOCK family protein)
- DDB_G0279937 (hypothetical protein)
- pikB (phosphatidylinositol-4,5-diphosphate 3-kinase)
- DDB_G0272038 (vacuolar sorting protein 9 domain-containing protein)
- ipo13A (importin 13)
- pirA (component of SCAR regulatory complex)
- DDB_G0280143 (Rab escort protein)
- phgA (RabGAP/TBC domain-containing protein)
- gxcDD
- DDB_G0281043 (hypothetical protein)
- forH (actin binding protein)

GO term: GTPase binding
Binding to a GTPase, any enzyme that catalyzes the hydrolysis of GTP.
Identifier: GO:0051020
Parent terms: is a enzyme binding
Child terms with annotated genes: small GTPase binding (71)
